Organism: Caenorhabditis elegans
Source: WormBase development annotations

Genes expressed at this stage: WBPaper00040986 (84):
- alr-1 (Homeobox ARX homolog alr-1)
- ama-1 (DNA-directed RNA polymerase II subunit RPB1)
- attf-4 (AT hook-containing protein attf-4)
- B0310.2 (C2H2-type domain-containing protein;Putative zinc finger protein B0310.2)
- C25D7.10 (TPT domain-containing protein)
- C50F7.5 (Basic proline-rich protein)
- cdc-5L (Cell division cycle 5-like protein)
- ceh-16 (Homeobox protein engrailed-like ceh-16)
- ceh-21 (Homeobox protein ceh-21)
- ceh-32 (Homeobox protein ceh-32)
- ceh-36 (Homeobox protein ceh-36)
- ceh-41 (Homeobox domain-containing protein)
- ceh-43 (Homeobox domain-containing protein;Homeobox protein ceh-43)
- ceh-6 (Homeobox protein ceh-6)
- cep-1 (Transcription factor cep-1)
- cnd-1 (Neurogenic differentiation factor 1)
- dhhc-10 (Palmitoyltransferase)
- die-1 (C2H2-type domain-containing protein)
- dpl-1 (Transcription factor dpl-1)
- dpy-31 (Zinc metalloproteinase dpy-31)
- dsl-1 (Delta-like protein dsl-1)
- eef-1A.1 (Elongation factor 1-alpha)
- egl-27 (Egg-laying defective protein 27;GATA-type domain-containing protein)
- egl-5 (Homeobox protein egl-5)
- elt-1 (GATA-type domain-containing protein;Transcription factor elt-1)
- elt-6 (Transcription factor elt-6)
- eor-1 (C2H2-type domain-containing protein;Zinc finger protein)
- F16B12.6 (DUF7747 domain-containing protein)
- F21D5.9 (C2H2-type domain-containing protein)
- fkh-4 (Forkhead box protein fkh-4)
- gadr-1 (pseudo)
- ges-1 (Gut esterase 1)
- glp-1 (glp-1/Notch intracellular domain)
- hlh-1 (Myoblast determination protein 1 homolog)
- hlh-16 (BHLH domain-containing protein)
- hlh-26 (Helix-loop-helix protein 26)
- hlh-3 (Helix-loop-helix protein 3)
- hnd-1 (Hand transcription factor 1)
- lin-11 (Protein lin-11)
- lin-26 (Transcription factor lin-26)
- lin-32 (Protein lin-32)
- lin-39 (Homeobox protein lin-39)
- lsy-27 (Zinc finger protein lsy-27)
- mab-5 (Homeobox protein mab-5)
- madf-10 (MADF domain-containing protein)
- mep-1 (MOG interacting and ectopic P-granules protein 1)
- mir-57 (ncRNA)
- mnm-2 (Zinc finger protein mnm-2)
- moe-3 (CCCH-type zinc finger protein moe-3)
- myrf-2 (Myelin regulatory factor homolog 2, N-terminal)
- nfyb-1 (Nuclear transcription factor Y subunit nfyb-1)
- nhr-171 (Nuclear receptor domain-containing protein)
- nhr-2 (Nuclear hormone receptor family member nhr-2)
- nhr-23 (Nuclear hormone receptor family member nhr-23)
- nhr-25 (Nuclear hormone receptor family member nhr-25)
- nhr-49 (NR LBD domain-containing protein;Nuclear hormone receptor family member nhr-49)
- nhr-67 (Nuclear hormone receptor family member nhr-67)
- nhr-68 (NR LBD domain-containing protein;Nuclear hormone receptor family member nhr-68)
- nhr-69 (Nuclear hormone receptor family member nhr-69)
- pal-1 (Homeobox protein pal-1)
- pax-3 (Paired box protein 3 homolog)
- pbrm-1 (Bromo domain-containing protein;HMG box domain-containing protein)
- pgp-3 (Multidrug resistance protein pgp-3)
- pha-4 (Defective pharyngeal development protein 4)
- pros-1 (Homeobox protein prospero homolog 1)
- R144.3 (C2H2-type domain-containing protein)
- rad-54.L2 (Helicase ARIP4;Helicase ATP-binding domain-containing protein)
- rbm-26 (C3H1-type domain-containing protein;RRM domain-containing protein)
- saeg-2 (Suppressor of activated egl-4 protein 2)
- sdz-28 (BTB domain-containing protein)
- sdz-38 (C2H2-type domain-containing protein)
- sma-9 (Transcription factor sma-9)
- sup-37 (C2H2-type domain-containing protein)
- swsn-7 (ARID domain-containing protein;SWI/SNF chromatin remodeling complex subunit swsn-7)
- T22C8.3 (C2H2-type domain-containing protein)
- tbx-11 (Putative T-box protein 11)
- tbx-35 (T-box transcription factor tbx-35)
- tbx-8 (T-box transcription factor tbx-8)
- tbx-9 (T-box transcription factor tbx-9)
- tlp-1 (Zinc finger protein tlp-1)
- tps-2 (Alpha,alpha-trehalose-phosphate synthase;Trehalose-6-phosphate phosphatase C-terminal domain-containing protein)
- unc-130 (Forkhead box protein unc-130)
- vab-7 (Homeobox protein vab-7)
- zip-8 (bZIP transcription factor 8)

Life stage: 247 min post first-cleavage Ce
The time period encompassing the 247th minute post first cleavage at 20 Centigrade with respect to Sulston's lineage tree.
Identifier: WBls:0000358
Parent terms: is a occurrent; is a C. elegans life stage occurring during gastrulation; part of gastrulating embryo Ce
